GO term: adrenergic receptor activity
Species: Homo sapiens
Database: Gene Ontology annotations
Description: Combining with epinephrine or norepinephrine and transmitting the signal across the membrane by activating the alpha-subunit of an associated heterotrimeric G-protein complex.
Identifier: GO:0004935
Synonyms: adrenoceptor activity
Parent terms: is a G protein-coupled amine receptor activity
Child terms with annotated genes: alpha-adrenergic receptor activity (6); beta-adrenergic receptor activity (4)
Aspect: molecular function
Evidence codes: IDA direct assay; IEA electronic annotation

Genes annotated directly (1):
- DRD4 (dopamine receptor D4): enables, IDA PMID:9042615

Genes annotated directly: enables, IEA (9):
- ADRA1A (adrenoceptor alpha 1A)
- ADRA1B (adrenoceptor alpha 1B)
- ADRA1D (adrenoceptor alpha 1D)
- ADRA2A (adrenoceptor alpha 2A)
- ADRA2B (adrenoceptor alpha 2B)
- ADRA2C (adrenoceptor alpha 2C)
- ADRB1 (adrenoceptor beta 1)
- ADRB2 (adrenoceptor beta 2)
- ADRB3 (adrenoceptor beta 3)

Further genes annotated to more specific terms (1):
GPR88
